Organism: Homo sapiens
Source: Enrichr library PFOCR Pathways 2023
Set type: genes read from a pathway figure of a published paper
Resource: https://pfocr.wikipathways.org/

Genes (10):
- ATM (ATM serine/threonine kinase)
- CCL12
- CCL2 (C-C motif chemokine ligand 2)
- CCL5 (C-C motif chemokine ligand 5)
- FOS (Fos proto-oncogene, AP-1 transcription factor subunit)
- JUN (Jun proto-oncogene, AP-1 transcription factor subunit)
- MMP3 (matrix metallopeptidase 3)
- PARG (poly(ADP-ribose) glycohydrolase)
- PARP1 (poly(ADP-ribose) polymerase 1)
- RNF146 (ring finger protein 146)

Gene list: PMC7605157 F2
Study: PMC7605157
